# ribonucleotide excision repair

Organism: Schizosaccharomyces pombe
Source: Gene Ontology annotations
Aspect: biological process
Evidence codes: IBA biological aspect of ancestor; IDA direct assay; IMP mutant phenotype

The pathway by which a ribonucleotide is removed from DNA and replaced by a deoxyribonucleotide. The ribonucleotide is incised by RNase H2, and further excised by an endonuclease. The resulting 1 nt gap is then repaired by DNA polymerase and DNA ligase.

Genes annotated directly (1):
- rnh201 (ribonuclease H2 complex subunit Rnh201): involved in, IDA PMID:25106870; IMP PMID:29622660; IBA

Identifier: GO:1990516
Parent terms: is a mismatch repair involved in maintenance of fidelity involved in DNA-dependent DNA replication
